Organism: Rattus norvegicus
Source: Rat Genome Database disease ontology annotations
Evidence codes: ISO sequence orthology; ISS sequence or structural similarity

Genes annotated directly (9):
- Col5a2 (collagen type V alpha 2 chain): ISO from ClinVar PMID:25326637
- Npc1 (NPC intracellular cholesterol transporter 1): ISO from OMIM; ISO from ClinVar PMID:10419504; ISO from CTD PMID:22216111; 2 more
- Abcb7 (ATP binding cassette subfamily B member 7): ISO from ClinVar PMID:10196363
- Abl1 (ABL proto-oncogene 1, non-receptor tyrosine kinase): treatment, ISO PMID:18591368
- Npc2 (NPC intracellular cholesterol transporter 2): ISO from ClinVar PMID:15465422
- Jak2 (Janus kinase 2): treatment, ISO PMID:21176403
- Lipa (lipase A, lysosomal acid type): ISO from CTD PMID:20557099
- Stat3 (signal transducer and activator of transcription 3): treatment, ISO PMID:21176403
- Smpd1 (sphingomyelin phosphodiesterase 1): ISO from ClinVar PMID:12369017

Disease: Niemann-Pick disease type C1
A Niemann-Pick disease that has material basis in an autosomal recessive mutation of the NPC1 gene on chromosome 18q11.2.
Identifier: DOID:0070113
Synonyms: Neurovisceral Storage Disease with Vertical Supranuclear Ophthalmoplegia; Niemann Pick Disease, Chronic Neuronopathic Form; Niemann Pick disease, Subacute Juvenile Form; Niemann-Pick disease type C1, adult form; Niemann-Pick disease type C1, juvenile form; Niemann-Pick disease with cholesterol esterification block
Parent terms: is a Niemann-Pick disease
